# Nelson syndrome

Organism: Homo sapiens
Source: Enrichr library Rare Diseases AutoRIF Gene Lists
Set type: genes associated with a disease
Resource: https://amp.pharm.mssm.edu/geneshot/

Genes (181):
ACE, ACR, ADIPOQ, AFF2, AFP, AGO2, AMH, ANKRD11, APC, APP, ARC, ATRX, ATXN1, AVP, BAD, BCR, BDNF, BID, BRCA1, BRCA2, BTK, C3, C5, CA1, CA2,
CACNA1A, CAD, CARS1, CASP3, CAST, CAV3, CBS, CCL2, CCL5, CCR2, CCR5, CD19, CD2, CD28, CD34, CD38, CD4, CD40, CDC42, CDC73, CETP, CHAT, CHIA, CIC, CIT,
COIL, CRH, CRP, CRPPA, CX3CR1, CXCL10, CXCL12, CXCR4, CYP11A1, CYP17A1, DICER1, DROSHA, EBF3, EGF, EGFR, EPCAM, EPO, FAS, FGF2, FMR1, FOS, FPR2, FRAS1, FRY, FTO,
FXR1, FXR2, GABRA1, GALE, GAN, GATA3, GK, GLA, GP5, GPI, GRM5, HAL, HAMP, HBA1, HLA-B, HLA-C, HLA-DRB1, HNRNPA2B1, HP, HPN, HPRT1, ICAM1, IDH1, IDS, IDUA,
IKBKB, IL10, IL5, IL6, ITCH, JAG1, KCNQ2, KIT, KY, LEPR, MAK, MARCO, MARS1, MECP2, MEN1, MGMT, MKI67, MLH1, MMP9, MOS, MSC, MSH2, MTOR, NAV1, NGF,
NMS, NOTCH1, NOTCH2, NSF, OCRL, PCNA, PER1, PER2, PHF6, PHOX2B, PIP, PML, PMS2, POLE, POLI, POLK, POLL, POMC, PREP, PRKN, PRL, PTEN, PTH, PTPN11, PTS,
RAG1, RAN, REN, RHO, RO60, RYR1, RYR2, RYR3, SARS1, SBDS, SCN1A, SCN2A, SCN8A, SCT, SH2D1A, SMS, SRC, STAR, STAT3, TERT, TG, TINF2, TLE5, TNF, TP53,
TPSAB1, TRH, TRIM5, TRIO, TTPA, VIP
